HUS1B (Homo sapiens): relations recorded in curated interaction databases

HUS1B interacts with AARSD1 (IntAct) [PMID 25036637]; DNLZ (IntAct/BioGRID) [PMID 28514442, 33961781]; FKBPL (IntAct) [PMID 25036637]; HSF2 (IntAct) [PMID 25036637]; HSPA8 (BioGRID) [PMID 33961781]; HUS1 (HPRD) [PMID 11944979]; MARCHF7 (BioGRID) [PMID 33961781]; MDM2 (BioGRID) [PMID 33961781]; MLF1 (IntAct) [PMID 25036637]; MLF2 (IntAct) [PMID 25036637]; PCDH7 (IntAct/BioGRID) [PMID 28514442, 33961781]; PPP6R1 (BioGRID) [PMID 33961781]; PSMD2 (IntAct) [PMID 25036637]; PSME3 (IntAct/BioGRID) [PMID 28514442, 33961781]; PSME3IP1 (IntAct/BioGRID) [PMID 28514442, 33961781]; PTGES3L-AARSD1 (IntAct) [PMID 25036637]; RAB25 (BioGRID) [PMID 33961781]; RAD1 (IntAct/BioGRID/HPRD) [PMID 11944979, 28514442, 33961781]; RAD9A (IntAct/BioGRID/HPRD) [PMID 11944979, 14611806, 28514442, 33961781]; RAD9B (BioGRID/HPRD) [PMID 14611806]; SSRP1 (BioGRID) [PMID 33961781]; STUB1 (IntAct) [PMID 25036637]; TUBA1A (BioGRID) [PMID 33961781]; TUBB (BioGRID) [PMID 33961781]; TUBB8 (BioGRID) [PMID 33961781].
HUS1B interacts with ZBTB14 (IntAct/BioGRID) [PMID 28514442, 33961781].
HUS1B is in a complex with RAD1 (CORUM) [PMID 14611806]; RAD9B (CORUM) [PMID 14611806].